# interleukin-33 binding

Organism: Homo sapiens
Source: Gene Ontology annotations
Aspect: molecular function
Evidence codes: IBA biological aspect of ancestor; IEA electronic annotation

Binding to interleukin-33.

Genes annotated directly (1):
- IL33R (interleukin 33 receptor): enables, IBA; IEA

Identifier: GO:0002113
Synonyms: IL-33 binding
Parent terms: is a cytokine binding
